TCF21 (transcription factor 21) (part 2 of 4)
Homo sapiens, GTRD 20.06

Method: at least one ChIP-seq meta-cluster of the factor in the promoter, -1000 to +100 bp from the transcription start site

Bound genes, continued:
FBRS, SNORA74C-2, INIP, PKD1L2, ZNF90, ENSG00000225185, DKC1, STX3, C3, RAP1A, NUDT6, LINC00539, PFKM, RPL5P24, AC135048.3, LINC01775, ENSG00000228323, SMARCD2, RTN4, ENSG00000250770, LTC4S, SLC30A5, DEPP1, ZBTB6, GFM1,
FBXO30, UBE4B, C9, ENSG00000234784, SPECC1L-ADORA2A, ACAA1, MTMR2, SEC14L5, DDX17, C6orf89, EEF1AKMT3, CWC22, MAP3K2, LINC02761, RAD51C, SLC44A3-AS1, VDAC2, SHANK2, H3C9P, TNFAIP8, TRPM2, CARS1, TBC1D20, FOXP1, MORN1,
LOC101928924, MRPL19, ICE1, FAR1, MTHFSD, TJAP1, LOC101929494, MIR4309, SPTBN1, HSPBAP1, PNN, NECAP2, ENSG00000261595, MKS1, PIN1-DT, JAM3, CFAP298, MYO5C, MIR6781, PHTF2, SMARCAD1-DT, ENSG00000237945, RPL15, GCFC2, ENSG00000277611,
ISG20L2, SV2A, SP110, CSMD2, H3C6, TNK2, RAD54B, AC025048.1, HMGB1P35, TRAPPC6A, ENSG00000267653, FLOT1, AIDA, TMEM30CP, MTMR3, OSTF1, AC015813.4, AC132872.1, SNHG28, AC114489.1, AC018521.3, TMEM178A, F2RL3, AGFG2, IMPA1,
MAP3K13, C16orf95, SCARNA13, RASSF5, MPRIP, ENSG00000236333, RB1, SLFNL1, MTND2P33, RPL30, GTSF1L, TACC3, LIMS1-AS1, TMSB10, KCNQ1, LSM14B, WDR27, ITGA1, MRPL58, ENSG00000233695, CHN2, AL355102.5, ZSCAN23, AC105105.2, PTMA,
CTDSPL, FAM110A, CPA6, AC127522.1, ENSG00000269388, LINC02172, IL1R1-AS1, PCSK5, CNOT2, ZNF180, COG5, BNIP2, NDUFA3, TOMM6, GEMIN7, OARD1, LOC124906712, CDC42BPG, AKTIP, ARHGEF17, HMOX2, PPIB, EHD1, CLASP2, PPP1CC,
GMNC, SEMA5A, AMZ2P1, ACAP3, LOC124903567, MCM7, SNRPA1, ZFP69, DIP2C, CLMN, LINC02958, ENSG00000230024, MAP2K2, RNASE4, ENSG00000279048, LINC01504, VPS26C, NPC1, ATP6V0A2, PAMR1, PKP3, RHOBTB2, LINC01787, ZNF143-AS1, IZUMO4,
ATP6V0D1, ENSG00000279407, ALPK2-AS1, ENSG00000272869, TLN2, TUBB, ENSG00000186184, WDR81, SLC7A11, FXR2, TPP1, ITGA9-AS1, CYLD, WDR54, NCOA5, FBXO42, RNF130, CCDC13, ATP5PB, CCDC50, SNAP29, RHOT1, KIF16B, PMCH, AL355303.1,
TNIP3, RCC1L, CREB1, ENSG00000257921, PLXNB1, EGLN3, SHMT1, C11orf65, ENSG00000233613, C6orf118, SLC39A11, FH, KLK10, RGS9BP, PRPF19, SCAND3, TMEM50A, ZFP90, PRMT7, MBD2, RNU6-7, IPO11, SMAD4, SLC35A4, GPR21,
TNC, MEF2C-AS1, ZNF76, ANKRD20A5P, LINC02614, EYA3, MSH2, KLLN, GTF2A1, RNU6-1106P, GALNT12, MYRIP, ENSG00000230641, PSRC1, RCN1, LRIG1, SPACA9, TMEM25, GPR162, PABPN1, HHAT, AC026401.1, IFTAP, PFKFB4, RARB,
EPHA2, LOC101927993, CCDC80, SLC25A25, MAP2K3, ASB8, SLC4A4, AL138966.2, AL352979.2, SNHG7, DNMT1, LRP6, CEP135, AL583722.1, RNU6ATAC5P, DEFB135, ERGIC2, RMP24, OTUD4, LGALSL, LINC02863, IRF1, CFAP251, LOC107984377, UBTF,
TSKU-AS1, KLHL18, TOP2B, SMIM14-DT, MYH9-DT, SNORA17B, ZNF566, STK38, LOC107984643, GRIA2, FGF5, LCAT, KLC1, MED24, SETD9, ZNF251, ENSG00000273272, ENSG00000268186, ENSG00000226803, VDR, SLC25A27, C19orf25, RIMS1, ME3, PHF23,
ENSG00000283155, ASB5, AL021707.5, LINC00862, EDNRB, ZSWIM1, MAF1, ZC3H4, EPHA4, RNASEH2A, TUT1, PRMT3, TRCR1, HPD, ENSG00000255270, RFTN1, SLC25A16, MRAP, CHSY3, PLCD3, GPR17, ENSG00000132832, PAN3, ZNF837, ZEB1,
OMA1, METTL13, U8, RFWD3, ZNF778, FAM193A, CCM2, H2AZ2-DT, STK11, PRPF40A, ALDH6A1, RPA2, BET1L, NCF2, MARCHF6-DT, EP400, FARSB, ENSG00000274934, ENSG00000275121, NOP9, CD248, C8orf76, RPL12P5, FAM234A, C17orf100,
FBXO46, PNRC1-DT, BZW1, ANKRD53, EIF4G2, AL138885.2, BCAR3, NDUFS1, IL6ST-DT, ENSG00000272086, RAB3D, LINC02256, CDK5, BCL2A1, ARHGAP29, ZNF740, SLC1A4, SIDT2, SPATA4, ZFP3-DT, ACSL3, EXT1, PLEKHG5, ANKRD36, APBA1,
ENSG00000256514, TRIM37, AC105271.1, CRYBG1, RETSAT, FAM217B, MORN2, MIR7-3HG, NKIRAS1, MGST2, G0S2, POLR1C, FAM86EP, AC109449.1, LOC124900554, ENSG00000277108, LOC100505942, TBC1D2, NCAPD3, ENSG00000249069, WDR37, TTC39A, TBC1D22B, ZKSCAN2, CAMK1G,
SLC39A13, MARCHF7, PRKG2-AS1, HCFC2, RPS21, LOC101927413, FAM76B, ENSG00000204365, NEMF, RPL22, ENSG00000226570, PREX1, TMEM140, TVP23B, PARP14, IFT122, HNRNPUL2-BSCL2, MFNG, MRPS30-DT, PSCA, ZNF395, GCNT3, LOC124904795, RIGI, SMARCC2,
CT62, MIR3195, SSH1, ZNF768, LOC124904546, AL021878.2, GAN, SLC6A8, MIS18BP1, PPIL6, SNAI1, PSME1, FZD3, GTF2H3, NUB1, GADD45G, HRH1, MED6, SNX19, ENSG00000215900, BTG3-AS1, TMEM256, ENSG00000224786, METTL25B, ABCA10,
SSBP3, ENSG00000213189, DENND2A, ZBED6, ENSG00000229473, AC022034.4, ZNF138, PIGT, ENSG00000255517, CPSF1, TMTC1, MDS2, SH3RF3, CSF3, S100A2, UBP1, LYRM4, RNF216, ACOT11, TRAJ38, FUNDC2, ENSG00000004866, ZDHHC2, PSMC6, RNU4ATAC11P,
FZD4-DT, MATCAP2, AP004609.3, NEK2-DT, KCNIP2, MYL12A, MGAT5B, CDC5L, RPL37A, PLEKHA6, COX6A1, DCP1B, FER1L6-AS1, TSLIG3B, CBLL1, DIRC3, URAHP, COX11, PITRM1, ARIH2, RGL1, LOC124900256, ENSG00000266905, PGPEP1, PDZD8,
ENSG00000279066, MCF2L2P1, PLIN2, SYNPO2, CIAO2B, NT5E, MRPL40, PDS5B, DIDO1, ZNF331, SPIRE1, LEFTY1, EXTL3, CWF19L1, NTNG2, FAM111B, GMPPA, DNAJC28, IGFBP6, DDX19B, ANXA5, LINC00240, SDC3, AL162311.3, ARRDC4,
HNRNPL, AC079790.1, ARNT2, TANC1, ACTB, SLC49A4, FNDC3A, DCLK2, NOL8, SMIM5, ENSG00000255093, INTS1, DCAF8, KDM4B, NIPA2, SERTAD2, MACIR, PRDM8, CDK6, HR, ZNF83, TMEM209, SNX5, HNRNPM, LMBR1L,
GLCCI1, RC3H2, YIPF5, GSK3B-DT, IMMT, SEPTIN4-AS1, AC079610.1, INPP5B, CCBE1, LOC441239, ENSG00000271758, NRAV, SNORD48, CXCL3, LGALS3, LINC00615, SLCO3A1, MID1, VAPA, MST1L, VCP, SLC25A19, ENSG00000267737, EFHC1, AP006621.4,
SRSF5, SFT2D3, RRP1B, NEAT1, HNRNPK, PSMA6, SNX18, DGAT1, UBE2I, ICAM4, SPPL2B, TMED4, LOC105374171, LINC02015, SLC12A2-DT, ENSG00000228201, ACSF2, LINC01455, SUMO2, SAMD11, MAN2C1, AC100871.2, SLC46A3, MED25, LINC02980,
RNU6-369P, NLK, CPSF1P2, CPS1, LIMD1, ENSG00000279886, ENSG00000249085, CLSTN1, TNFSF13B, ATG3, SEMA3B, RTRAF, ENSG00000223478, AL132711.1, ENSG00000214900, GSTM4, CUEDC1, AC020978.4, GREB1L-DT, RECQL, LINC01893, JMY, FAM220A, ARHGAP6, DYNC2I2,
LINC01363, HIVEP3, RHOA, MXD1, ZFHX2, AKT1S1, LRP1, PLCXD1, ENSG00000233825, ENOSF1, FSAF1, GPN1, EPRS1, RBM33, TBC1D32, NAV2-AS3, DGCR2, RRAGA, ENSG00000268790, NHLRC2, ENSG00000251802, ENSG00000283563, TEX41, MYO5B, RBIS,
CBFA2T3, XPOT, ADAT2, SEC61B, CFAP73, DNAJC17, CEP112, KDM2B, BNIP3, UBALD2, ENSG00000253819, CD58, ENSG00000235420, CDRT15P3, PAQR3, CHRNB2, ENSG00000272679, ENSG00000236790, BRPF1, TFG, HMGCR, RNU7-136P, C1GALT1C1, ENSG00000265451, AL022724.2,
ENSG00000197099, SLC35F6, MLC1, CLIC2, ENSG00000224157, RN7SL556P, AK5, KMT2C, MIR31HG, ENSG00000196096, TSC22D2, MTCL3, C1orf21, ENSG00000230918, ENSG00000225969, DNAJC7, TMEM126B, ANAPC11, ENSG00000228432, KCNN3, TTC7B, ENSG00000256292, TBCC, NCOA2, DNAAF3,
NAA60, CSRNP1, ENSG00000259664, COMMD6, ZNF587, TMEM175, PDCD11, ANPEP, PCBP2P4, MIR4768, AC005008.2, APEX1, AC062015.1, AL160408.4, CCL21, AP3S2, FRG1HP, ENSG00000255508, E4F1, CFAP52, BSCL2, ORMDL1, AC009061.1, MYL11, CYB5R3,
UBAC2-AS1, ZNF594, FADS3, MAP3K2-DT, RASGRP3, ENSG00000260624, C1orf74, MIR210HG, SLC2A9, TACO1, LURAP1L-AS1, LYN, ESYT3, AIRIM, ENSG00000273249, SOD3, AL023806.1, RNVU1-3, TMEM143, PTPRG, AP000697.1, ENSG00000236519, WDR5B, STXBP5, SPATA24,
SPTAN1, FUCA2, OLFML2A, JKAMP, KLRK1, MLF1-DT, RXYLT1, G3BP2, GDF5, CD44, FOS, ARHGEF1, PIP5KL1, MYOF, ISOC2, TDP1, E2F5, IL1R1, ARGLU1, SCO2, OSER1-DT, MRPL43, ZDHHC6, STAG3L5P, ENSG00000220871,
WHR1, AC013451.2, PHKA2, ZNF787, ZNF627, ARSL, PADI4, ENSG00000230457, B9D1, RPGR, HOXA6, FOXRED2, LTN1, SMAP1, ZFYVE19, DPYS, BX284668.6, SBF2, ZMPSTE24, GOLM2, RNU7-195P, LINC01331, NXPE2, ARID1B, RBM27-POU4F3,
PAXIP1, LOC101927588, FIZ1, DNAAF9, SNORA24, ATP5F1C, ZC3H18, WDHD1, ENSG00000105793, PKM, TJP2, AC027031.2, RBMS3, CDKL4, RN7SK, TRPV2, APRT, RNVU1-28, PGBD1, ENSG00000258230, ATP2A3, STRN4, ENSG00000279447, AC022509.4, PDE7B,
FLCN, FERMT2, AC104187.1, MIR298, IDH3A, PWWP2A, CDH5, ENSG00000247311, PPP1R14B-AS1, TMEM208, ENSG00000239969, BMPR2, KRCC1, MEFV, VAMP2, PDXDC2P-NPIPB14P, PCYT2, ZNF850, MMP23B, ENSG00000271099, ENSG00000280426, LINC01537, MEMO1P4, DHRS11, AL021578.1,
NEK10, AC012313.7, RPLP0P12, CACNB3, ENSG00000259433, FNTA, TEX48, CFAP119, GPS2, ENSG00000283390, PIP4P2, BAIAP2L1, CTNS, CTCF, RBL2, VAC14, XAB2, SAMD4A, UTP23, DAXX, UBA1, COMTD1, NR3C2, AC233992.3, PLEKHM3,
LTBP4, EEF2K, MYG1, WDFY3, UBA6, POLD3, SIX5, BEND3, ENSG00000278400, ENSG00000272562, ENSG00000268364, AL513320.1, ACTN1, EXOSC3, OSGIN2, UBXN6, AARS1, CDHR4, DNAJC27, ENSG00000227110, OAZ1, GGT7, USF2, CCDC183, WNT5A,
UPRT, MIR1286, PSD3, SQLE, EEF1AKMT1, SFXN5, ENSG00000227702, PPP1R11, MAP2K4, PICK1, GNL1, NUP88, ENSG00000250061, PDE2A, MAPK8IP3, POT1, ENSG00000229922, NTAN1, ENSG00000223508, SMAD6, ENSG00000213060, PLCB4, ADAM10, PITHD1, RDH10-AS1,
ZP3, HEYL, ENSG00000253111, ETV5, RBAK, TRMU, ZC3H6, PTGDR2, RPS27AP6, MIR4536-1, RNVU1-14, IL18BP, BSDC1, AC017083.1, DGUOK, WDFY3-AS2, CD99, ABHD2, NUPR1, USP6NL, ENSG00000225779, LRRFIP1, ENSG00000176124, ENSG00000267322, ZNF154,
ENSG00000229052, GCA, ENSG00000229498, CABIN1, PPIF, DHX38, CT69, ENSG00000224134, FMNL1, PAFAH1B1, HEBP2, ODR4, ENSG00000279840, XIRP2, PRMT2, ENSG00000214106, AP001160.3, GNG4, CD59, DNMT3B, NPHP3, CIC, CDAN1, ALKBH2, ENSG00000254112,
ENSG00000271938, SNORD55, OPTN, ISL1, SRXN1, AL136309.4, JRK, ENSG00000235354, BCR, CDKL5, MEAK7, CNOT3, AL359880.1, CDC42, CIAPIN1, ARFGAP2, HK1, C11orf58, TMEM217, ENSG00000264545, AC026461.3, TEX38, SPEG, RBM24, JAG1,
IL17B, AKNAD1, RALB, TCF7L2, ENSG00000255292, ENSG00000279306, AL021707.3, DCN, HYOU1, RNA5S12, FOXP4, LINC02518, ENSG00000203706, BUB3, SFPQ, ATF3, COPB2-DT, ZC3H12C, CLCC1, H2AC8, EPB41L2, AC129492.2, GADD45A, STAMBP, CHKB-DT,
LINC01104, AC093249.2, TMEM244, COX5B, ZFAND6, MKNK2, NFIA-AS2, LOC105377862, SPCS1, RUFY4, GCLM, AHCYL1, ANKDD1A, RPL19, KTN1-AS1, FBXL12, EGLN2, SEMA4C, ZBTB47, ENSG00000272172, ENSG00000225506, NSUN4, TMEM39A, CCDC121, RAD51-AS1,
TTC36-AS1, ZNF468, MTMR4, HCG25, ENSG00000259003, TPRA1, PAK3, ENSG00000237234, MYO7B, AKAP1, CMTR2, NEURL4, CACNB1, RSU1, MSRB1, ENSG00000261420, ENSG00000223884, PIM2, CNN3, AC091493.1, TSNAX, WDR83, LOXL1, AL355001.2, CD46P1,
SLC38A4-AS1, RNU6-22P, SH3D19, COX14, CLMP, ENSG00000267750, TPT1, LOC105371574, ACLY, COX10, ENSG00000234261, SNRNP35, LOC100288637, MUSK, TSEN2, CUL4A, DSTYK, AC009163.4, HS3ST3B1, CYREN, MRPL2, STARD9, LINC00327, AC142472.1, SKIDA1,
GAK, ENSG00000241690, LINC02396, ENSG00000267278, NFIB, SPATC1L, NOVA1, AC002480.2, MAP1LC3B, DOCK9, SULT2B1, LRRCC1, SERPINE1, TRBV30, NEU1, ENSG00000217862, ADRA1A, VPS37A, IFT27, DTX3L, RPL23AP5, LINC03235, POPDC1-AS1, AP001007.3, CHD1,
AHNAK2, RPL36, PPP1R14A, TUBGCP3, RUVBL1, ELN, SHOC1, ENSG00000250129, SUSD1, ATXN7L3, LMNTD1, GEM, RMDN3, ENSG00000278041, SNAP25-AS1, ENSG00000280351, ENSG00000245322, LOC100507250, PHF8, ZNF860, SYN2, VARS2, BCL2, AL354813.1, HERC5,
LOC101927661, SAMM50, ENSG00000235910, INPP4B, DMPK, SLC5A3, B4GALT3, AL161669.3, KCTD17, ZHX2, KLHDC9, LIMK1, EPG5, PGS1, ENSG00000229609, AC011595.2, ARPC2, CDCA8, SLC25A10, WDPCP, FZD4, PLIN3, PTK2, SERHL2, ORC3,
AC078880.1, BUB1B, THBS4, ENSG00000149557, MACF1, CAVIN3, LOC101927511, ENSG00000230658, MAP7, ENSG00000266101, ZNF280D, WDR31, HECTD3, MED28-DT, AC092120.1, GTF3C3, ENSG00000240216, UQCC2, LOC392266, CIDEB, RN7SL653P, FMN1, ENSG00000229647, HYAL3, DNHD1,
ENSG00000231170, WDR83OS, DDX23, KRT15, PDP1, CD2AP, PPP4R3A, APP, ERP27, GNAL, LINC01359, SCUBE1, SPTB, FOSB, RGS7, ARID4A, CHRD, ZNF671, CXCR2, GGCX, TNIP1, DPH5, ENSG00000279650, VCAM1, ENSG00000223734,
TGFBRAP1, LOC105378933, RPP38-DT, DBI, TYRP1, AC007728.3, ADTRP, NCS1, AL031275.1, LINC02098, SP6, FCHO1, TMPOP2, SAXO2, PRPSAP2, EFCAB14, AC064801.1, HAGH, LTAP1, EFCAB6-DT, MAD1L1, EEF2, GUF1, MIR4512, RN7SL241P,
SLC38A2, MCL1, BCL2L13, CMTM7, LRRC2, ZNF75D, ENC1, ENSG00000159239, LSM14A, SPAG1, MAST2, TEX2, MYO10, PML, DHDDS, MIR3180-4, RPS6KB1, CCNT2, STIM2, NDUFAF5, AFG3L2, FAM20C, RAB5IF, PDZK1IP1, PIGS,
MAST3, MARCHF2, CARHSP1, ARHGAP21, MIR3160-2, COL16A1, PRKACB, DAAM2, TTLL7, GLRX3, RBM39, AC018358.1, CABLES2, KRTAP2-4, NOLC1, CACTIN-AS1, LINC02029, SLC9A7, ENSG00000227036, ENSG00000280440, COMMD1, ZNF140, ZDHHC13, ARPC5L, POR,
WNT10A, TEX14, NT5DC3, MX2, ADAMTS17, KCTD11, ROCK1P1, NECTIN3, B4GALT4, KLF2, TRAF3IP2-AS1, USP9X, ITGB3, ATP5MC3, PHEX, PSD3-AS1, NBPF25P, TSACC, AC110769.2, ARHGEF18, LINC01260, ENSG00000274721, BCAP29, PIGK, SPATA33,
AC087392.5, RSPH1, TIFA, SYT8, SHPK, ASTN2, AL137024.1, GBE1, RPRD2, TTC9-DT, SLC6A6, AC009806.1, PPP2R3C, NEURL2, HSP90AB1, ENSG00000236255, NUP107, GBGT1, CFAP58-DT, ITPR3, SERF2, TUBA1B, STARD8, C1QTNF1-AS1, FBXL17,
AC005786.2, TPRG1, CLSPN, WBP1, FAM131B-AS2, HS3ST3A1, ZNF429, PRMT1, SHISA4, SPAG4, CIDECP1, SQSTM1, L3HYPDH, PRPF39-DT, MT-ND3, RO60, PGAM1, SPPL2A, IRGQ, CCL2, MEA1, HNF4A-AS1, ENSG00000218537, KCNMA1, ENSG00000257379,
MIR4733HG, C16orf86, APLF, PCMTD2, HGFAC, KANTR, LINC01767, PHF11, ARL15, TSPAN32, AKR1A1, LINC02043, TLE4, SNHG5, UBE3D, ADAMTS9, AC053503.5, ZNF792, CD34, CCDC71L, LINC02733, MYO18A, FBXL14, RNU6-842P, TMOD2,
TMEM127, THEM4, ENSG00000280233, C1orf159, MALAT1, LINC00869, GBP2, LMO7-AS1, ENSG00000257820, TAOK2, C3orf86P, ENSG00000215237, CROT, NAXD, EOLA2-DT, ITPR1-DT, SPSB3, HEATR5A-DT, CKMT2-AS1, AC126696.1, AL049794.2, TCP11L1, GPR39, EIF4G1, SSH2,
AL161669.1, GALE, PTTG1, LINC00652, FPGT-TNNI3K, SH3RF2, SLC9A6, USP3, ENSG00000267334, EMSY-DT, ELL, KCTD7, WDR55, ENSG00000249673, ENSG00000224897, USP10, ZBTB14, ZNF143, SRRM5, PSMG2, RNU6-1187P, IRF2, ENSG00000234494, H2BC17, RNU6-425P,
LBR, RNF103, USP11, AC103591.3, UIMC1, RNU6ATAC32P, GRPEL2, NUP35, ELP5, NOL4L, MTHFD1, RWDD2B, NCOA4, COXFA4L2, UBA6-DT, BAG6, JUND, ZDHHC20, CYP2W1, RP2, AC008686.1, CBLN2, C16orf95-DT, DIPK1A, TXNDC17,
LOC124904686, GABARAPL1, POLR2F-AS1, ASIC4, FAM227A, CNST, CFH, SCARNA2, PDXK, CTDSPL2, RABGAP1, LARP6, CCDC9B, RN7SL446P, PAPPA, SIRT3, NDFIP2-AS1, MRPL52, ADAMTS4, RNF216P1, AC084871.1, RABL3, MKNK1, PAXBP1, COX10-DT,
AGPAT3, AKR1D1, NDUFV1, KIAA2012, DNAJB5-DT, PHGDH, ZNF235, HMGN5, MAGED2, ZFAND3, TIGD4, TIMM8B, EWSR1, ENSG00000253630, SSBP2, ENSG00000196605, NLGN1, P3H2, GTF2I, STC2, TIGAR, CHPF, SCPEP1, CHRNB4, PLAAT5,
KBTBD3, LINC02226, LINC00957, IQCN, ENSG00000203804, MGME1, ENSG00000274430, PEAK1, COL12A1, NR3C1, MIR591, DPYSL3, ENSG00000257052, MXRA7, ZNF48, IFITM3, ENSG00000258691, GLT8D2, DLX2, HDAC10, LOC124904411, NMRK1, WWTR1, SLF1, ENSG00000260170,
FUOM, ENSG00000214439, TGFBR3, ENSG00000233225, PNPLA7, PRCP, ZNF490, TYSND1, PUS7, CASTOR1, HOOK2, PRDM1, CPLX2, MAPK10, CYP2R1, BLOC1S2, BCL7A, RAD50, ZNF28, DCAF8-DT, KLHL11, LINC02846, SDAD1, TPMT, AL592164.1,
CNOT8, RPL21P117, ZNF785, ENSG00000259164, MAK16, AC020558.1, ZNF443, CD109, MIR4696, QTMAN, DUSP3, MPV17, SNRNP70, POU6F1, RERGL, TBC1D1, AP4M1, LINC01409, RNF11, AAGAB, CTSB, PKD1P6, RNU6-559P, ARHGEF6, TMEM263,
EXOSC1, UBE2Z, AC097480.1, ERI2, NIBAN1, RPIA, ZNF474, ZSWIM4, DNAI1, MRAS, ID2, ZMAT3, HMGA1, DERA, LOC105370103, SSTR5, SDHAF2, ARSI, TUBB3, AC091962.1, LARP4B, ENSG00000280053, ERV3-1, ENSG00000232167, MPHOSPH8,
BEND7, IGLV6-57, DRC12, AC092807.3, ZNF416, NUDT3, PDE8A, ARL6IP5, CFLAR-AS1, ABL1, ENSG00000239985, CYB5D2, KICS2, TAPT1, SLX9, PTRH2, AC078846.1, EXOC7, ACP2, MRPL54, LOC105375924, N4BP2L2, FAR2-AS1, RIPK1, MTAP,
SIPA1L1, AC009961.1, NOL6, HECTD1, RNU6-92P, ENSG00000282988, COPS7A, SRPK1, ZSCAN30, PLVAP, PRSS23, IGFLR1, LINC00964, KLF13, PSMD13, ENSG00000198106, ENSG00000272834, RALGDS, FHL1, CECR2, POLR2H, SERINC1, CIRSR, ENSG00000231878, NABP2,
AHRR, RNU6-237P, ZNF282, AMD1, NXPH4, RER1, ARL6, OTULIN, RNFT1, UBL7, BCDIN3D-AS1, ARCN1, LRATD1, LCMT1, MFN2, CDH11, SART1, MRNIP, ADGRF4, ZSWIM9, UPF3B, RPAIN, TIMP1, REEP2, MIEF1,
DDIAS, C9orf43, OSBP2, ENSG00000277397, RAB3A, DCAF13, EP400P1, SPACA3, ENSG00000251537, ENSG00000273961, ENSG00000198948, CPEB3, SNORA26, TRIM27, THBS3, SLC25A20, STAG1, SF3B3, AL354733.2, C1R, EBF4, LZTFL1, HDDC3, AC007513.1, THOC1,
AC004771.3, TOMM40L, FAM21EP, UGP2, NAP1L1, RTL3, PFN2, ANKS6, MIR199A1, MIR3199-1, PPM1K, LINC01322, RANGRF, SGK3, ZBED4, P2RX6, AC092265.1, NELFE, NENF, ENSG00000279489, ATG4C, ENSG00000274020, ZNF833P, SALL2, ENSG00000264538,
ZNF263, ENSG00000237609, PLP2, MAN2A1, KRABD3, RRP12, SNORD49A, ANKRD50, IVD, NALCN, XXYLT1, FPR2, PLAU, ARHGEF10L, CDK9, MKLN1, GKAP1, SLC26A8, ASNSP3, HGD, TUSC2, SNORA50C, WDR3, PTP4A2, ZNF770,
ENSG00000254860, PNPLA2, AC100793.4, LRP2BP, ST20-MTHFS, NUDT16-DT, SNORC, TRNT1, PLA2G12A, MANF, AC136475.8, LINC03126, CPLANE1, DAPK3, DIS3L2, RORC, VTRNA2-1, ENSG00000267174, PITX3, ANXA2, NONO, ARL5AP3, AL162591.2, ESYT2, ENSG00000267852,
ENSG00000250910, SNU13, CDC25B, ENSG00000229715, LINC02955, PTPRM, MICOS13, SAMD4B, AAAS, NHLRC4, FTX, NBPF11, MPST, ENSG00000261045, ENSG00000271697, MIDN, ENSG00000272459, ARFGAP1, GUCY1A2, VPS36, APOD, AC009570.1, ENSG00000231747, ENSG00000265342, ZNF510,
ARHGEF7-AS2, MOB3C, YAP1, AL512380.2, ENSG00000250938, KMT5A, HACE1, RPL7P60, ENSG00000223908, AKAP11, SMPD3, ZNF225-AS1, ALOXE3, DEPDC1B, MSANTD2, ENSG00000227398, NPEPPSP1, LOC105373418, NELFB, CT75, AQP1, GAREM2, CORO6, TMEM120A, LEO1,
RN7SKP190, JOSD1, MYL4, DNAJB4, AC134312.4, ZNF503, TRIP10, ENSG00000224092, PITX2, KCNK1, CSGALNACT2, LGALS8, FOXN2, DNAJC25, MORC3, AP000757.2, ABCC10, ENSG00000227790, DENND5B, COPG2, EID1, CIART, TMEM91, RNA5SP531, TOGARAM1,
NCR3LG1, CLDND1, MGST3, SLC25A15, MXI1, SNX4, ACP6, ENSG00000224358, CTNNA1, SLC2A12, TEN1, AP1S2, GNAZ, FXYD1, CEP76, TEX264, LOC100131496, P4HA2, C4orf46, PCIF1, ENSG00000231471, AC106789.1, NEK2, NEDD8, HEY1,
TXNL4B, LINC03099, CNDP2, CFAP210, CYSTM1, ENSG00000267582, SQOR, LRR1, UBIAD1, ADH6, SBK2, LIPC-AS1, PRR5, ENSG00000223841, CORO7, MAP3K20, GATAD2A, PDE7A, ENSG00000248587, AK7, LAMP2, SLCO5A1-AS1, H2BC9, CYC1, AC096920.1,
ADAMTS14, ZNF597, CNIH3, SSTR5-AS1, LPCAT2, SLC25A37, DNAJC9-AS1, MELTF, ZNF212, CEP250, GPR68, EEF1D, ATOH8, HSPA4, BAZ2B, SIGIRR, SRGAP1, P3H2-AS1, HLA-DMA, NRARP, ENSG00000235944, ENSG00000261071, ATP5PD, PEX5, RECK,
BAG1, RNVU1-21, SPATA13-AS1, MIR1249, INTS6L, ACTMAP, AL645608.8, AC090617.1, ENSG00000249112, PRSS12, ACTN2, TTC13, POPDC3, LOC107986277, TUBG2, GPR155, EIF2B4, RMDN2, ANKRD44, LYRM2, APH1B, USF1, ARHGAP22, LYSMD4, MIR199B,
ZNF271P, KCNAB2, DNAH6, USP36, ZNF577, YTHDF3, S100A5, SETD3, SEC31A, TRAJ24, RPP30, CDC50A, ENSG00000258017, TFIP11, CRPPA, SCAP, AL034349.1, ENSG00000183514, MRPS34, ENSG00000227141, ZMYND8, PSMD10, LINC01204, ZNF264, DUSP1,
AC099753.1, MACROH2A1, ENSG00000231409, MAGI1-AS1, AFF4, STMN1, ENSG00000253125, ANXA6, LINC00886, ENSG00000224311, ZNF136, GTF2A1-AS1, LY6G5C, MMP3, NKAIN1, DCAF15, LHFPL3-AS1, OSBPL10-AS1, FAM241A, CSF1R, ZNF426-DT, SLC43A1, MAP4K3, AC079305.1, SNORA16A,
NIT1, GASK1B, RHBDD3, PSMF1, PKP2, MICU1, SNX16, LINC01978, AC087235.2, GSN, AP005329.3, PIK3CD-AS2, MRPL53, ENSG00000114374, SYNJ1, HM13-AS1, GAPVD1, UVRAG, INTS12, ZNF321P, OLFM2, ZNF491, AL352984.1, LINC01910, CPEB2,
STUB1, ENSG00000239523, B4GAT1, RPL32P27, MBNL1, TAPT1-AS1, OLR1, CCN5, AC144450.1, SH3BGRL, ENSG00000269921, SCARB2, RUFY3, SOX13, NID2, GABPB2, PPP1CA, MAFB, FRYL, RASSF8, LINC01426, TRHDE, NR4A1, MAP4, RNF25,
ENSG00000223896, SNORD46, ENSG00000158747, SYCE3, HEMK1, TCIM, CSRNP2, MTPN, ACTR6, NR4A2, SFR1, ARHGEF7, LMOD1, PTGS1, ENSG00000179141, ENSG00000280040, ENY2, PDXDC2P, PTPRJ, DRC9, AP1M1, PXT1, LRRC74B, ENSG00000237276, ACSS2,
GET1, ENSG00000133808, PARAIL, PKP4-AS1, AC245014.1, PARVB, RNA5SP31, AC008897.2, PPP1R12C, CCDC8, CACTIN, CUTALP, ECI1, RN7SL36P, HCP5, TXLNB, GPBP1, GPRC5A, PIGW, HNRNPA0, UGDH, SEC23B, LGALS1, SPECC1P2, RNVU1-4,
CYBC1, ZNF710, SDK1, VAMP8, KRT7, RPSAP31, LAMB1, PXDC1, ENSG00000253257, LOXL2-AS1, AL133343.1, CUX1, CSNK1G3, PITPNB, INTS7, SPINK13, DDX6, ENSG00000201581, RAI14, RNF14, AC068254.1, ENSG00000275386, ENSG00000225098, SCAI, ENSG00000258989,
GPER1, ENSG00000215447, ENSG00000255443, ENSG00000223791, SEPTIN2, AC016405.2, FMO5, LINC02868, CUTA, PPT2, ADAMTS3, ENSG00000228404, DDHD2, ENSG00000278866, PID1, TNFRSF10C, KIAA0513, FOXP2, AC087164.1, DEPDC7, ABHD4, ENSG00000230555, FSIP1, EMC9, GRAMD2B,
TMED8, NOCT, DMXL1, TTBK2, GLB1, PTGES3L, MED21, DKKL1, NBPF9, AP000350.5, ENSG00000237646, HAS2-AS1, MTCL1, CHRNB1, ABCA2, BMS1, EXTL3-AS1, PPIC, UNC13B, ZNF782, AC008250.2, CRLF1, MCM3AP-AS1, TCF19, CFAP276,
FOXO3, ADAMTS12, ARID5B, TDRKH-AS1, ENSG00000279171, PRDM10, ENSG00000253173, VEZT, AC005225.2, AC005837.4, LASP1, C7, RNA5SP180, RNF227, ENSG00000229652, CES2, RHBDF1, METTL27, LOXL1-AS1, AIG1, LTA4H, TMEM250, MFAP1, TDRD3, AC012055.1,
DHRS7, MRPS6, UBXN1, LOC101928516, ENSG00000258457, LINC01108, TUBA3FP, SPCS3-AS1, SHROOM4, MIR4435-1, MEIOB, COA1, EOLA1, TOR4A, ARF1, PPP1R3E, C1QBP, TPST2, FDFT1, RRAGC-DT, ENSG00000120341, RAD51B, AC124067.1, RILP, CRELD1,
ORMDL3, PKIA, MYO5A, CCL11, ENSG00000206828, SOX9-AS1, SLC27A3, SMG1P3, TRIM41, BEST3, BCAR1, BATF2, AP1B1, CAAP1, TRAPPC4, SYNE2, ST6GALNAC6, USP46, LINC02608, LRFN4, MT-TG, CXCL8, TMC1, STEAP2, CD68,
AP001432.1, IGF2BP3, HIF1A, DSCR9, LOC124902860, POLA2, STK38L, ENSG00000272081, MIR3913-1, ENSG00000251012, SUSD6, ATRN, EPHA1, NDUFB1, TP53BP1, ITSN1, CENPM, ENSG00000277466, AC139149.1, MPP1, CBR4, LDC1P, NCAPG, CXXC1, AP000640.1,
OXSR1, AP003419.3, RAP2C, LRRC40, CLASP1, AC113386.1, AC006157.1, DEF8, EIF4G3, MYH9, Z82244.2, LINC03143, TNNT3, AL449423.1, TXNDC12, ATP5F1A, LACC1, AADACP1, NFX1, CSF1, BDKRB2, CTDNEP1, LINC02541, KCNJ2-AS1, AC021739.2,
TSPAN8, ROCK1, SECISBP2L, TARID, AL031599.1, CAPN1-AS1, SLC22A11, GATA6, PMF1, INAFM1, AP005482.2, CCNE2, UPP1, ARID2, ENSG00000259367, IFI44L, AC090970.2, LOC124902280, KIF25, ARL2, ENSG00000179082, ENSG00000277524, GLI4, VARS1, BLTP2,
EPSTI1, LBX1, AC063962.1, AP001412.1, RNF4, CORO1C, FKBP7, GNPTAB, KLF10, ABCC11, CHI3L2, F2RL2, MEIS1, AC022916.1, TGFB3, FAM86HP, PRKACA, ENSG00000279283, ENSG00000271855, DOCK10, DCAF7, AC092436.3, MYOCD, TREX2, CDC42EP2,
MIR6860, RNU6-1031P, TERF1, ENSG00000276302, ENSG00000283352, NHSL1, TAF9, PDE4B, TESK2, ZFP37, ODAD1, PNPLA4, SNX33, CHD2, DUSP10, LOC107985876, EIF1AX, ZNF821, CPT1A, ADAMTS7P4, ZFY, CD27-AS1, ATP6V0A1, MEI1, RNA5SP241,
FILIP1, TGFBR2, PDE3A, BPNT1, ENSG00000279584, STAT4, MPO, TEAD2, KCTD8, DAND5, RNU6-1298P, BICRAL, AMN1, HMOX1, RLF, PSME3, PDE4D-AS1, NAB1, ZNF480, EPHA3, ANTXR2, ZFYVE28, ICAM1, USP49, TIGD2,
SFRP4, LOC100271832, NUP160, TAGAP-AS1, DAW1, AC022916.4, KRTAP2-3, AC010198.1, PLBD2, ENSG00000228847, RPL41, ARK2N, SLC7A8, YPEL5, LIME1, E2F7, CAPN15, H2BC3, ECM1, GLRA1, RNF19A, AP2S1, STAT6, TAS2R1, TCHP,
AC067930.1, PPP1R18, MNS1, AQP7, TRPM1, TMEM184A, DTL, ZKSCAN2-DT, AC005162.2, ARAP3, INAVA, LINC02126, NDOR1, ENSG00000260806, PPP4R3B-DT, ENSG00000232633, DYNC2LI1, NFKBIZ, IL32, TGFB1, KRT16, LINC01431, TBC1D12, KLHL33, SIGLEC15,
PARK7, MCMBP, PLSCR1, KIF5C, ENSG00000250400, MIR4727, DYRK4, CLDN6, THAP7, AZIN1, TMEM200B, RNA5SP22, BTNL12P, KRAS, IQUB, NUP62, ZNF438, EMD, CSTBP1, RCBTB2, C5orf46, PPP6R3, H2BC8, CDC42EP1, LRRN4,
CILP, CTR9, PTEN, GNAS, ENSG00000274760, INCA1, ENSG00000283142, NFATC1, PLEKHA7, DCAF11, HEXIM1, SAE1, LUCAT1, CC2D1B, ALKBH7, GSDMA, XDH, ZSWIM8, C8orf48, ENSG00000282996, TP53INP2, HYCC1, DSEL, AC004870.4, WHAMMP4
